# Merkel cells

Organism: Homo sapiens
Source: PanglaoDB
Organ: Skin
Germ layer: Mesoderm

Canonical markers (11):
- ATOH1 (atonal bHLH transcription factor 1)
- GFI1 (growth factor independent 1 transcriptional repressor)
- ID2 (inhibitor of DNA binding 2)
- KRT18 (keratin 18)
- KRT20 (keratin 20)
- KRT8 (keratin 8)
- PIEZO2 (piezo type mechanosensitive ion channel component 2)
- POU4F3 (POU class 4 homeobox 3)
- SOX2 (SRY-box transcription factor 2)
- TRPV4 (transient receptor potential cation channel subfamily V member 4)
- TTF1 (transcription termination factor 1)

Other markers (5):
CD99 CHGA FLI1 GNAI1 VIL1
